trabecular meshwork development (GO:0002930)
Homo sapiens, miEAA, GO Annotations indirect mature

microRNAs (37):
hsa-miR-6760-3p, hsa-miR-6885-3p, hsa-miR-1302, hsa-miR-627-3p, hsa-miR-4314, hsa-miR-6874-3p, hsa-miR-548an, hsa-miR-511-5p, hsa-miR-200a-3p, hsa-miR-3976, hsa-miR-181a-2-3p, hsa-miR-3192-5p, hsa-miR-187-5p, hsa-miR-208a-5p, hsa-miR-548e-5p, hsa-miR-221-3p, hsa-miR-141-3p, hsa-miR-6509-3p, hsa-miR-148a-5p, hsa-miR-3148, hsa-miR-6768-3p, hsa-miR-200c-5p, hsa-miR-27a-3p, hsa-miR-619-5p, hsa-miR-27b-3p,
hsa-miR-4484, hsa-miR-513a-5p, hsa-miR-6830-3p, hsa-miR-6506-5p, hsa-miR-204-3p, hsa-miR-208b-5p, hsa-miR-124-3p, hsa-miR-4646-5p, hsa-miR-148b-5p, hsa-miR-5007-5p, hsa-miR-340-5p, hsa-miR-4298
